Disease: Copper-Overload Cirrhosis
Species: Homo sapiens
Database: Rat Genome Database disease ontology annotations
Identifier: DOID:9006395
Parent terms: is a Wilson disease
Evidence codes: EXP inferred from experiment

Genes annotated directly (11):
- TGFB1 (transforming growth factor beta 1): EXP from CTD PMID:22879914
- MKI67 (marker of proliferation Ki-67): EXP from CTD PMID:22879914
- ACTA2 (actin alpha 2, smooth muscle): EXP from CTD PMID:22879914
- COMMD1 (copper metabolism domain containing 1): EXP from CTD PMID:22879914
- HGF (hepatocyte growth factor): EXP from CTD PMID:22879914
- KRT19 (keratin 19): EXP from CTD PMID:22879914
- KRT7 (keratin 7): EXP from CTD PMID:22879914
- STAT3 (signal transducer and activator of transcription 3): EXP from CTD PMID:22879914
- SMAD2 (SMAD family member 2): EXP from CTD PMID:22879914
- CASP3 (caspase 3): EXP from CTD PMID:22879914
- MET (MET proto-oncogene, receptor tyrosine kinase): EXP from CTD PMID:22879914
